Organism: Mus musculus
Source: miEAA, GO Annotations indirect mature

microRNAs (61):
- mmu-miR-1192
- mmu-miR-124-3p
- mmu-miR-124-5p
- mmu-miR-129-5p
- mmu-miR-141-3p
- mmu-miR-145a-5p
- mmu-miR-146a-5p
- mmu-miR-153-3p
- mmu-miR-15a-5p
- mmu-miR-15b-5p
- mmu-miR-16-5p
- mmu-miR-182-5p
- mmu-miR-1907
- mmu-miR-195a-5p
- mmu-miR-1962
- mmu-miR-200a-3p
- mmu-miR-200b-3p
- mmu-miR-200c-3p
- mmu-miR-202-3p
- mmu-miR-202-5p
- mmu-miR-223-3p
- mmu-miR-26a-5p
- mmu-miR-3059-5p
- mmu-miR-322-5p
- mmu-miR-324-3p
- mmu-miR-329-3p
- mmu-miR-335-3p
- mmu-miR-343
- mmu-miR-344d-3p
- mmu-miR-344e-3p
- mmu-miR-344g-3p
- mmu-miR-3470a
- mmu-miR-3473c
- mmu-miR-362-3p
- mmu-miR-409-3p
- mmu-miR-410-3p
- mmu-miR-429-3p
- mmu-miR-448-3p
- mmu-miR-466b-3p
- mmu-miR-466c-3p
- mmu-miR-466f-3p
- mmu-miR-466i-3p
- mmu-miR-466l-3p
- mmu-miR-466p-3p
- mmu-miR-466q
- mmu-miR-467f
- mmu-miR-485-5p
- mmu-miR-495-3p
- mmu-miR-497a-5p
- mmu-miR-503-5p
- mmu-miR-544-5p
- mmu-miR-669c-3p
- mmu-miR-669e-5p
- mmu-miR-669i
- mmu-miR-669j
- mmu-miR-686
- mmu-miR-712-5p
- mmu-miR-758-3p
- mmu-miR-760-3p
- mmu-miR-7b-5p
- mmu-miR-879-5p

microRNA set: cochlea morphogenesis (GO:0090103)
